Compound: WAY-348450
Species: Homo sapiens
Database: Probes & Drugs

Targets (5):
- MAPT (microtubule associated protein tau): biochemical pActivity 4.65
- LMNA (lamin A/C): biochemical pActivity 4.5
- ALOX15 (arachidonate 15-lipoxygenase): biochemical pActivity 4.5
- HSD17B10 (hydroxysteroid 17-beta dehydrogenase 10): biochemical pActivity 4.5
- HTT (huntingtin): biochemical pActivity 4.85
